Organism: Homo sapiens
Source: Alliance of Genome Resources disease annotations
Evidence codes: IAGP association of genotype and phenotype; IEA electronic annotation

Associated genes (13):
- DNAJB4 (DnaJ heat shock protein family (Hsp40) member B4): implicated via orthology, IEA based on Dnajb4 (Mmu)
- DYSF (dysferlin): implicated via orthology, IEA based on Dysf (Mmu)
- LDB3 (LIM domain binding 3): implicated, IAGP PMID:17337483
- MYH1 (myosin heavy chain 1): implicated via orthology, IEA based on Mhc (Dme)
- MYH13 (myosin heavy chain 13): implicated via orthology, IEA based on Mhc (Dme)
- MYH15 (myosin heavy chain 15): implicated via orthology, IEA based on Mhc (Dme)
- MYH2 (myosin heavy chain 2): implicated via orthology, IEA based on Mhc (Dme)
- MYH3 (myosin heavy chain 3): implicated via orthology, IEA based on Mhc (Dme)
- MYH4 (myosin heavy chain 4): implicated via orthology, IEA based on Mhc (Dme)
- MYH6 (myosin heavy chain 6): implicated via orthology, IEA based on Mhc (Dme)
- MYH7 (myosin heavy chain 7): implicated via orthology, IEA based on Mhc (Dme)
- MYH7B (myosin heavy chain 7B): implicated via orthology, IEA based on Mhc (Dme)
- MYH8 (myosin heavy chain 8): implicated via orthology, IEA based on Mhc (Dme)

Further genes annotated to more specific terms (11):
MATR3 ASAH1 HNRNPA1 FLNB ANO5 TTN SQSTM1 CAV3 FLNA GNE FLNC

Disease: distal myopathy
A muscular dystrophy that is characterized by predominant weakness and atrophy beginning in the feet and/or hands.
Identifier: DOID:11720
Synonyms: distal muscle weakness; distal muscular dystrophies; distal muscular dystrophy; distal myopathy, early-onset, autosomal dominant; distal myopathy, late hereditary; distal myopathy, Markesbery Griggs type
Parent terms: is a muscular dystrophy
Child terms with annotated genes: amyotrophic lateral sclerosis type 21 (1); distal myopathy 1 (1); Miyoshi muscular dystrophy (2); GNE myopathy (1); distal myopathy with rimmed vacuoles (1); tibial muscular dystrophy (1); distal myopathy with anterior tibial onset (1); myofibrillar myopathy 9 (1); distal myopathy 3 (1); distal myopathy 4 (3); distal myopathy Tateyama type (1); spinal muscular atrophy with progressive myoclonic epilepsy (1)
